# small ribosomal subunit

Organism: Canis lupus familiaris
Source: Gene Ontology annotations
Aspect: cellular component
Evidence codes: IBA biological aspect of ancestor; IEA electronic annotation; ISS sequence or structural similarity

The smaller of the two subunits of a ribosome.

Genes annotated directly (1):
- RPS18 (ribosomal protein S18): part of, ISS; IBA; IEA

Genes annotated directly: part of, IEA (25):
A0A8I3P308, A0A8I3PFW4, A0A8I3S0L7, A0A8I3S5D6, DAP3, LOC106558045, LOC106559170, LOC106559752, LOC119865194, LOC608162, METTL17, MRPS12, MRPS14, MRPS2, MRPS9, RPS15, RPS16, RPS2, RPS20, RPS23, RPS3, RPS4X, RPS5, RPS9, RPSA

Further genes annotated to more specific terms (86):
- MRPS25 (mitochondrial ribosomal protein S25)
- A0A8I3P6U7
- A0A8I3PC62
- LOC119881401 (40S ribosomal protein S24-like)
- A0A8I3RST2
- A0A8I3NGL6
- LOC106558632 (40S ribosomal protein S15a-like)
- MRPS28 (mitochondrial ribosomal protein S28)
- A0A8I3QZK3
- MRPS18C (mitochondrial ribosomal protein S18C)
- MRPS5 (mitochondrial ribosomal protein S5)
- RPS12 (ribosomal protein S12)
- RPS26 (ribosomal protein S26)
- MRPS27 (mitochondrial ribosomal protein S27)
- MRPS26 (mitochondrial ribosomal protein S26)
- LOC100856611 (40S ribosomal protein S21-like)
- A0A8I3S6U7
- A0A8I3MFX5
- A0A8I3PI52
- MRPS17L (mitochondrial ribosomal protein S17 like)
- RPS7 (ribosomal protein S7)
- LOC106559922 (40S ribosomal protein S15a-like)
- LOC119869157 (40S ribosomal protein S27-like)
- RPS24 (ribosomal protein S24)
- LOC100856351 (40S ribosomal protein S19-like)
- A0A8I3NM65
- A0A8I3Q5J8
- A0A8I3P4S0
- LOC100855547 (ubiquitin-like protein FUBI)
- A0A8I3Q4U6
- LOC119867317 (40S ribosomal protein S26-like)
- LOC102154781 (40S ribosomal protein S4-like)
- RPS3A (ribosomal protein S3A)
- A0A8I3PY96
- MRPS15 (mitochondrial ribosomal protein S15)
- EIF2A (eukaryotic translation initiation factor 2A)
- MRPS22 (mitochondrial ribosomal protein S22)
- LOC119866623 (40S ribosomal protein S21-like)
- A0A8I3PQX4
- RPS28 (ribosomal protein S28)
- A0A8I3RQY9
- FAU (FAU ubiquitin like and ribosomal protein S30 fusion)
- A0A8I3MSN1
- A0A8I3NM91
- RPS25 (ribosomal protein S25)
- A0A8I3PHK6
- LOC100855683 (40S ribosomal protein S27-like)
- LOC119864693 (40S ribosomal protein S29-like)
- RPS11 (ribosomal protein S11)
- A0A8I3PP26
- RPS29 (ribosomal protein S29)
- LOC106559461 (40S ribosomal protein S15a-like)
- MRPS21 (mitochondrial ribosomal protein S21)
- RPS13 (ribosomal protein S13)
- RPS15A (ribosomal protein S15a)
- A0A8I3PF44
- RPS14 (ribosomal protein S14)
- LOC111095093 (40S ribosomal protein S27-like)
- A0A8I3NL41
- A0A8I3PC64
- A0A8I3PFN8
- MRPS11 (mitochondrial ribosomal protein S11)
- A0A8I3MYX0
- A0A8I3N4X8
- MRPS7 (mitochondrial ribosomal protein S7)
- MRPS18B (mitochondrial ribosomal protein S18B)
- LOC607844 (40S ribosomal protein S3a-like)
- MRPS34 (mitochondrial ribosomal protein S34)
- MRPS35 (mitochondrial ribosomal protein S35)
- A0A8I3PBF2
- DHX29 (DExH-box helicase 29)
- A0A8I3N1E2
- A0A8I3P0Q5
- MRPS18A (mitochondrial ribosomal protein S18A)
- RPS10 (ribosomal protein S10)
- RPS27 (ribosomal protein S27)
- A0A8I3PR71
- A0A8I3Q6C9
- MRPS31 (mitochondrial ribosomal protein S31)
- A0A8I3PES0
- RPS19 (ribosomal protein S19)
- A0A8I3PZL8
- A0A8I3PTD7
- A0A8I3N3R7
- RPS21 (ribosomal protein S21)
- A0A8I3PV32

Identifier: GO:0015935
Synonyms: ribosomal small subunit
Parent terms: is a ribosomal subunit
Child terms with annotated genes: organellar small ribosomal subunit (27); cytosolic small ribosomal subunit (82)
